Organism: Caenorhabditis elegans
Source: Alliance of Genome Resources curated wild-type expression

Genes expressed here (6):
- pes-1 (Forkhead box protein pes-1): (Nematoda Life Stage, in situ reporter) PMID:8162851
- egl-18 (Putative transcription factor egl-18): (Nematoda Life Stage, in situ reporter) PMID:11532911
- ref-1 (Regulator of fusion ref-1): (Nematoda Life Stage, in situ reporter) PMID:16376329
- hlh-2 (Helix-loop-helix protein hlh-2): (Nematoda Life Stage, immunohistochemistry) PMID:9187144
- pha-4 (Defective pharyngeal development protein 4): (Nematoda Life Stage, in situ reporter) PMID:18587405
- elt-6 (Transcription factor elt-6): (Nematoda Life Stage, in situ reporter) PMID:11532911

Structure: ABaraaapa
embryonic cell
Identifier: WBbt:0006585
Parent terms: is a embryonic cell
